# hypothalamus cell differentiation (GO:0021979)

Organism: Danio rerio
Source: FishEnrichr library GO Biological Process GeneRIF Predicted zscore
Set type: genes predicted for the term from their co-expression with genes already linked to it

Genes (74):
six1b, ihhb, mul2, crabp2a, egfra, mespba, nr5a1a, fgfrl1b, arl6, col9a1b, npas4l, srgap2, draxina, alcamb, abrab, myf5, spns2, six7, hsp70.3, pax3a, crb3a, her8a, mkxa, mtf1, ripply1,
meox1, prdm1a, agr2, pdha1b, ldb2a, smad9, gna13a, mespaa, egf, hoxb1a, sim1a, abcc6a, pax3b, atf6, zdhhc16a, six3b, shhb, znf385c, rasl11b, cdx1a, sparc, cdx4, hes3, wnt16, gcgrb,
znfl1, galr2b, msgn1, robo4, entpd5a, snai1b, bmp3, nkx2.7, asic1a, smad7, sox17, myod1, tbx16l, tll1, tshz3b, olig4, fgfr3, klf2a, wnt3a, fezf2, scube1, tgfb1a, nphs1, musk
